# neuropeptide binding

Organism: Homo sapiens
Source: Gene Ontology annotations
Aspect: molecular function
Evidence codes: IBA biological aspect of ancestor; IEA electronic annotation; IMP mutant phenotype; IPI physical interaction; ISS sequence or structural similarity

Interacting selectively and non-covalently and stoichiometrically with neuropeptides, peptides with direct synaptic effects (peptide neurotransmitters) or indirect modulatory effects on the nervous system (peptide neuromodulators).

Genes annotated directly (9):
- GALR2 (galanin receptor 2): enables, IEA
- GPR171 (G protein-coupled receptor 171): enables, ISS; IEA
- GALR1 (galanin receptor 1): enables, IEA
- MC3R (melanocortin 3 receptor): enables, IMP PMID:15927146
- GRPR (gastrin releasing peptide receptor): enables, IEA
- SORL1 (sortilin related receptor 1): enables, IPI with UniProtKB:P69208 PMID:11082041; IPI with NTS PMID:11294867; IPI with UniProtKB:P69208 PMID:11294867
- MC4R (melanocortin 4 receptor): enables, IMP PMID:15927146
- MRGPRX2 (MAS related GPR family member X2): enables, IPI with CORT PMID:12915402
- GPR37 (G protein-coupled receptor 37): enables, IPI with UniProtKB:P69251 PMID:16443751

Genes annotated directly: enables, IBA (15):
CMKLR2 GPR149 MCHR1 NPBWR1 NPBWR2 OPRD1 OPRK1 OPRL1 OPRM1 PTGDR2 SSTR1 SSTR2 SSTR3 SSTR4 SSTR5

Further genes annotated to more specific terms (2):
NMUR1 NMUR2

Identifier: GO:0042923
Parent terms: is a peptide binding
Child terms with annotated genes: neuromedin U binding (2)
